Transcription factor: ZNF358 (zinc finger protein 358)
Species: Homo sapiens
Database: ChEA3 tissue library, retina
Content: genes co-expressed with the factor in samples of this tissue

Co-expressed genes (300):
DYRK1B, BTBD2, TFPT, MLST8, VEGFB, ZBTB45, RAB11B, RNF208, IDH3G, RABAC1, ATP6V1F, PPDPF, GPR137, SCAND1, ATP5F1D, ZNF524, SGTA, LHPP, NDUFAF3, SLC25A23, TMEM219, DEAF1, TECR, SLC25A11, AP2A1,
NAT14, MED16, PDK2, RNASEK, FKBP8, TXN2, RABGGTA, CLPTM1, TMEM143, MICOS13, CC2D1A, NDUFA11, RARA, BAD, SOX15, CHMP2A, PACS1, PRAF2, TBC1D22A, GARIN5A, ZNF574, SEZ6L2, TBC1D17, TRAPPC6A, C19orf53,
LRFN3, SLC25A6, CIC, NR1H2, MRPL34, SLC35A4, BABAM2, TCEA2, ATP6V0C, MLLT1, MARK4, NRSN2, NDUFA3, SHARPIN, LYPLA2, MIEN1, VPS25, GET3, BSG, NDUFS8, SPHK2, ALDOA, WFS1, CDIPT, ALKBH7,
ASMTL, TADA3, RPS15, ESS2, MIF, B3GAT3, FGFRL1, CDK2AP2, PEX39, LAMTOR1, NCOR2, ZNF444, SCYL1, RHBDD2, CCDC106, LMF1, FBRS, GAMT, EPHX1, DGCR6L, SCAMP4, CASKIN2, DNAJC4, AIP, NAA38,
UQCR11, AC018755.16, PNKD, MAPK3, TMEM141, UBL7, BBLN, MPND, EVI5L, DEDD2, SLC6A8, PIK3R2, PLCD3, NECAB3, TMEM94, STX5, EDF1, ATP6AP1, C1orf122, RFX1, NDUFB7, NDUFA13, CYSTM1, COPS7A, HEXIM2,
WBP2, ZNF580, MARCHF2, OCEL1, ZNF768, USF2, THAP7, GPR108, UBXN6, DEXI, CD81, RTL8C, SMPD1, GPAA1, MCRIP1, TBC1D10B, THTPA, DNAL4, PIERCE1, LRRC73, NDUFB10, ACO2, MPV17L2, PIP5K1C, COX6B1,
COPE, MRTFA, ZFYVE1, NPAS1, POLR2I, TMEM184B, OTUB1, ALG12, ABHD14A, CFAP184, ERG28, C17orf100, ZER1, TRAPPC1, ARL2, MXD4, ETV2, JMJD8, C16orf86, MAP1S, NUCB1, LENG1, PTPN23, DGCR2, NANOS3,
XAB2, RNH1, INAFM1, ZDHHC1, BCKDK, NPRL3, RNF181, RALY, CTF1, GOT2, FN3K, R3HDM4, TIMM13, SLC7A4, CASTOR1, CNP, TMEM115, NUDT16L1, SAMM50, RAB5C, CHMP6, SF3A2, WDR24, AKR7A2, FIZ1,
SNX17, SHISA4, FLOT2, PEF1, CUTA, YIPF3, DDRGK1, TEX264, ATG13, MRPL43, NDUFS7, ASPNAT, MAP2K2, AURKAIP1, YIPF2, PFKL, GRINA, RPL36, PCYT2, MRPL40, ZNF653, RNF167, ZNF784, UROS, NDUFA8,
IP6K1, EHD3, GEMIN7, TMEM256, PHPT1, AMPD2, ZNF428, FLYWCH1, TOLLIP, TESK1, ABHD8, TMEM222, TM7SF2, WBP1, TMEM9, SF3B5, GHDC, MYG1, RNF26, ARID5A, STUB1, PCIF1, GTF2F1, RHBDD3, RAB1B,
PEX11G, HSD17B14, CCDC124, PPP1R7, ZNF628, ASPHD1, EPS15L1, ZBTB4, PPP1R11, PHYHD1, SLC16A11, GLIS2, VPS28, SCAMP3, UBE2M, CHCHD10, XXBAC-BPG181B23.6, TRAPPC9, CCDC9, TRMT112, COX5B, SYVN1, MMP15, HIGD2A, PKIG,
ROMO1, FIS1, TNK1, AP2M1, TCTA, CA11, AK1, UQCR10, PEMT, COMT, PCSK4, LDHD, ECSIT, BET1L, NDUFA7, FBXW9, PMVK, DPM3, CXXC5, SPAG7, RANGRF, FZD9, MYPOP, ZNF579, SLC35H1
